Disease: Nance-Horan syndrome
Species: Homo sapiens
Database: DisGeNET, all sources
UMLS: C0796085
Class: Disease or Syndrome

Score 0.3 or more (1):
NHS

Score below 0.1, mostly text-mined (13):
CDKL5, RAI2, ALB, AMELX, BRCA1, HSF1, ITGB6, MTX1, PPEF1, RBBP7, SLC19A1, NHSL1, MALAT1
